# Lean body mass

Organism: Homo sapiens
Source: Enrichr library DisGeNET
Set type: genes associated with a disease
Resource: https://www.disgenet.org

Genes (10):
- ADAMTSL3 (ADAMTS like 3)
- FAM3C (FAM3 metabolism regulating signaling molecule C)
- FTO (FTO alpha-ketoglutarate dependent dioxygenase)
- HSD17B11 (hydroxysteroid 17-beta dehydrogenase 11)
- MOXD1 (monooxygenase DBH like 1)
- PATJ (PATJ crumbs cell polarity complex component)
- SLC8A1 (solute carrier family 8 member A1)
- TRHR (thyrotropin releasing hormone receptor)
- VCAN (versican)
- WNT4 (Wnt family member 4)
